Organism: Homo sapiens
Source: ChEA3 tissue library, prostate
Content: genes co-expressed with the factor in samples of this tissue

Co-expressed genes (300):
SMIM35, DNAAF4, RP11-167N24.3, OVOS2P, DUSP19, RP11-454P7.3, IL2RA, AC241377.1, ATP1B4, LLNLF-187D8.1, RP11-403I13.9, RP3-465N24.5, SNX18P26, ODAD1, PDZK1P1, IFT38, PCBP3, PFN1P8, ERCC4, RP11-353N4.5, CYP17A1, H3P4, RP11-586D19.1, ACSM5, PLEKHD1,
FAM161B, SCIMP, PFN1P6, ART4, TMPRSS11BNL, RP11-335G20.7, RP11-1348G14.1, TMPRSS12, FBXO24, Z97634.3, RP11-84A14.6, AAMDC, SLC16A12, CEP164P1, H3-7, LILRA5, BCORP1, RP11-458D21.5, CH17-385C13.2, OAZ3, MORN3, PGA3, RP11-480I12.9, AC008132.13, CTB-167G5.6,
TERB1, RP11-274B21.12, ZIM3, TMEM231, RP11-763B22.3, AC129778.2, ZNF583, FCGR1A, RBM22P2, RP11-206L10.8, SIGLEC10, RP11-250H24.2, PIGBOS1, PKD2L2, KCTD21, FCRL2, SEC22B, LINC00933, SLC28A2, RP11-108M9.5, KRT18P59, APELA, SENP8, AC241585.1, CUBN,
CYP3A43, AK7, LRRD1, ZNF208, LILRB1, AC000095.12, RPL3L, EFCAB11, RP11-462B18.1, CA14, ADRB3, RP11-705C15.2, CTC-539A10.7, CTD-2547L16.3, CCNB3P1, SLC25A53, RP11-680E19.1, SIGLEC16, RP5-1198O20.5, AC156455.2, SCN1A, FER1L5, OR7E13P, RNY4P13, SEC63P1,
BMS1P4, CNR2, TNFSF14, RP11-529H20.3, ZC3H10, AC012454.4, ANKRD20A17P, MISFA, MBL1P, ZNF396, ZNF490, RP11-99A14.1, KLRK1, FCRL3, ARSL, GRIN2A, KIF27, RSU1P2, PLEKHO1, RP5-859M6.1, RPL23AP58, VWA5B1, SLC7A9, SSUH2, ZNF596,
RP11-755J8.1, RP11-848P1.9, ATP1A4, SLC6A4, CH17-270A2.2, TSGA13, INHBE, ACTG1P9, ZNF566, SV2C, RP11-472I20.5, NKAP, RRN3P3, DISP2, IDO2, DDX25, GARIN2, NKAPP1, AC016582.2, MROH7-TTC4, ZNF286B, RP3-370M22.8, HMGN2P38, SPAAR, SRP54-AS1,
XX-CR54.1, RP1-37E16.12, RPS3AP12, FAM231D, CCDC175, HMGN2P35, UBE2L5, RP11-531F16.3, RP1-217P22.2, MALRD1, RPL13AP7, ZNF839, ZNF705EP, RP11-58E21.1, SHE, LILRA2, AP006285.1, AP006285.2, BEAN1, DUSP18, NKX6-2, RP11-849H4.2, RPS13P2, BP-2189O9.2, GDPD2,
LRRC74B, LRRC74BNL, AC025335.1, RP11-124D2.7, ZNF273, CKS1BP7, BNIP3P37, CADM3, PIK3CD, GLUD1P3, METTL15, CDNF, DNAH10OS, RP11-603J24.7, UBE2Q2P1, VDAC1P8, KLRG1, AC002429.5, PINLYP, HMGN2P27, RP11-363H12.1, NMNAT1, ZNF345, RP4-717I23.2, RPL23AP52,
METTL6, ZNF567, INKA2, GSDMA, TMEM191C, RP11-606M12.1, OR7E126P, HEATR4, FAM91A3P, MIOX, ANKRD45, RP11-274B21.13, OR52H2P, PGBD4, CFAP92, LASP1NB, LLNLF-173C4.1, RPL13P6, VMA12, ZFP92, DNAAF1, CTXND1, SVIL2P, MADCAM1, RP11-1305N21.3,
VENTXP4, RP5-1173I20.1, WNT9B, OR10AB1P, OR7E12P, RP11-435I10.4, RP11-347J14.4, ZNF20, ZNF705A, RP11-74M13.4, FRG1HP, LRRC8B, SIGLEC14, VENTX, RP11-401E9.3, STRIP1, SEPTIN7P6, PCBP2P1, AC005752.10, RP5-1099D15.1, ZBTB3, ARL11, HSPE1P25, RP11-403I13.4, RPL26P9,
PRR27, ANKFN1, GLUD1P2, RP4-728D4.3, CTBP2P8, RP11-100G15.12, WASHC2FP, RPL7AP15, TMEM132B, RP11-617J18.1, RP11-403I13.10, RP11-402G3.3, RP11-848G14.2, VWFP1, AC005086.1, DPYD, RP11-69H7.2, ZNF766, BMS1P2, ANTXRLP1, RP11-430G17.1, RP5-849H19.2, FABP2, ENPP7P3, HERC2P4,
GEMIN6, RP11-834C11.7, NOL12, ALG14, GBA1LP, AC130709.1, AC005176.2, CR848007.2, RP11-77H9.1, TCL1B, ANKRD42, RP11-686G8.1, BMS1P3, EPB41, PPP2R2D, ZNF573, HNRNPA1P7, IDI2, AKR1B10P2, ODCP, WASHC2EP, RCL1, ADAM20P1, OR4A40P, OR5E1P

Transcription factor: ZNF578 (zinc finger protein 578)
